# Auriculocondylar Syndrome 3

Organism: Rattus norvegicus
Source: Rat Genome Database disease ontology annotations
Evidence codes: ISO sequence orthology

Genes annotated directly (1):
- Edn1 (endothelin 1): ISO from OMIM; ISO from ClinVar PMID:25741868

Identifier: DOID:9002646
Synonyms: ARCND3
Parent terms: is a Auriculocondylar Syndrome
